Gene list: TG(22:1(13Z)/20:3n6/18:3(9Z,12Z,15Z))
Species: Homo sapiens
Database: Harmonizome dataset HMDB Metabolites of Enzymes
Link: http://www.hmdb.ca/metabolites/HMDB51724
Set type: metabolite
Association: protein-metabolite associations by manual literature curation
Measurement: association by literature curation

Genes (34):
P4HB LIPE PNPLA4 MOGAT3 SLC27A1 CPT1B PNLIP MOGAT2 CES1 DGAT1 CEL PNPLA3 CPT2 LPL APOB LIPA APOE APOA5 DGAT2 CETP LIPC CD36 LIPF MOGAT1 MGLL
APOC3 APOA1 LIPG PNLIPRP2 CPT1A APOA4 PLB1 MTTP PNLIPRP1
